Organism: Homo sapiens
Source: Gene Ontology annotations
Aspect: biological process
Evidence codes: IBA biological aspect of ancestor; IDA direct assay; IEA electronic annotation; IGI genetic interaction; IMP mutant phenotype; ISS sequence or structural similarity; NAS non-traceable author statement; TAS traceable author statement

Genes annotated directly (18):
- ALDOA (aldolase, fructose-bisphosphate A): involved in, IMP PMID:23355646
- FER1L5 (fer-1 like family member 5): involved in, ISS; IEA
- FETUB (fetuin B): involved in, ISS; IBA; IEA
- IZUMO1 (izumo sperm-oocyte fusion 1): involved in, IBA; IEA
- PCSK4 (proprotein convertase subtilisin/kexin type 4): involved in, ISS
- PRSS37 (serine protease 37): involved in, ISS
- PRSS55 (serine protease 55): involved in, ISS; IEA
- SPA17 (sperm autoantigenic protein 17): involved in, IEA
- SPACA4 (sperm acrosome associated 4): involved in, IMP PMID:37377732; IEA
- SPAM1 (sperm adhesion molecule 1): involved in, TAS PMID:8195297
- TEX101 (testis expressed 101): involved in, ISS; IBA; IEA
- UBAP2L (ubiquitin associated protein 2 like): involved in, IMP PMID:19945174
- VDAC2 (voltage dependent anion channel 2): involved in, IMP PMID:23355646
- ZAN (zonadhesin): involved in, NAS PMID:9126492
- ZP2: involved in, TAS PMID:8385033; IBA; ISS PMID:22472438
- ZP3: involved in, IMP PMID:19004505; IDA PMID:19246320; IDA PMID:19700799; IGI with UniProtKB:P10761 PMID:9609824; 1 more
- ZPBP: involved in, IEA; IBA
- ZPBP2: involved in, IEA; IBA

Genes annotated directly: involved in, IBA (6):
ADAM32, ADAM2, ZP1, LY6K, ZP4, ADAM18

GO term: binding of sperm to zona pellucida
The process in which the sperm binds to the zona pellucida glycoprotein layer of the egg. The process begins with the attachment of the sperm plasma membrane to the zona pellucida and includes attachment of the acrosome inner membrane to the zona pellucida after the acrosomal reaction takes place.
Identifier: GO:0007339
Parent terms: is a sperm-egg recognition
